Organism: Homo sapiens
Source: Harmonizome dataset Pathway Commons Protein-Protein Interactions
Set type: interacting protein
Association: protein-protein associations from low-throughput or high-throughput protein-protein interaction data
Measurement: association by data aggregation

Genes (127):
AHCYL1, AHCYL2, AP2M1, AP3M1, APP, ARHGEF10, ATM, BAG4, BCR, BOP1, BRSK1, BRSK2, C11orf58, CAB39, CAB39L, CDC37, CRTAP, CSNK2A1, CSNK2A2, CSNK2B, CTNND1, CUL4B, DKC1, DMWD, EIF2B1,
EIF3A, EIF3H, ETV4, FKBP5, GPN1, GPN3, GSK3B, HSP90AA1, HSP90AB1, HSPA1B, IWS1, KDM4A, KIF23, LATS1, LIMS1, MARK1, MARK2, MARK3, MARK4, MELK, MLF1, MLF2, MOB4, MST1, MYCBP2,
NAF1, NELFE, NHP2, NOP10, NUAK1, NUAK2, P3H1, PABIR2, PAK1, PARD3, PHLPP1, PHLPP2, POLR2G, POLR2I, PPIB, PPP1R9A, PPP1R9B, PRKAA1, PRKAA2, PRKAB1, PRKAB2, PRKACA, PRKAG1, PRKAG2, PRKAG3,
PRKCZ, PSME3, PTEN, PTGES3, RAD51AP1, RPAP3, RPS6KA3, RPS6KA5, RPS6KB1, SCRIB, SET, SHQ1, SIK1, SIK2, SIK3, SMAD4, SMARCA4, SMARCC1, SMARCD3, SNRK, STIP1, STK11IP, STRADA, STRADB, STUB1,
SUPT6H, TARBP1, TBC1D23, TCOF1, TNIP2, TP53, TP63, TRMT11, UBC, UBE2D2, UBR5, USP1, USP11, USP12, WDR20, WDR48, WDR6, WDR70, WRN, YLPM1, YWHAE, YWHAG, YWHAH, YWHAZ, ZBTB2,
ZBTB33, ZNF639

Set: STK11
serine/threonine kinase 11. This gene, which encodes a member of the serine/threonine kinase family, regulates cell polarity and functions as a tumor suppressor. Mutations in this gene have been associated with Peutz-Jeghers syndrome, an autosomal dominant disorder characterized by the growth of polyps in the gastrointestinal tract, pigmented macules on the skin and mouth, and other neoplasms. Alternate transcriptional splice variants of this gene have been observed but have not been thoroughly characterized. [provided by RefSeq, Jul 2008] (NCBI Entrez Gene Database, 6794)
Link: http://www.ncbi.nlm.nih.gov/gene/6794
